# degenerating mesonephric portion of nephric duct of female

Organism: Mus musculus
Source: Alliance of Genome Resources curated wild-type expression
Aspect: anatomical structure

Genes expressed here (8):
- Cdh4 (cadherin 4): (TS23, RNA in situ)
- Fgf15 (fibroblast growth factor 15): (TS23, RNA in situ)
- Gja1 (gap junction protein, alpha 1): (TS23, RNA in situ)
- Hoxb8 (homeobox B8): (TS23, RNA in situ)
- Lhx1 (LIM homeobox protein 1): (TS23, RNA in situ)
- Ltbp1 (latent transforming growth factor beta binding protein 1): (TS23, RNA in situ)
- Npnt (nephronectin): (TS23, RNA in situ)
- Tmem100 (transmembrane protein 100): (TS23, RNA in situ)

Identifier: EMAPA:28981
Parent terms: part of mesonephros of female
